# RAB11A

Organism: Homo sapiens
Source: miEAA, NPInter mature

microRNAs (87):
- hsa-miR-522-3p
- hsa-miR-195-3p
- hsa-miR-4297
- hsa-miR-135b-3p
- hsa-miR-135a-5p
- hsa-miR-365b-3p
- hsa-miR-548p
- hsa-miR-625-3p
- hsa-miR-3165
- hsa-miR-889-3p
- hsa-miR-374a-3p
- hsa-miR-16-2-3p
- hsa-miR-33b-3p
- hsa-miR-616-3p
- hsa-miR-200b-3p
- hsa-miR-548n
- hsa-miR-3163
- hsa-miR-518a-3p
- hsa-miR-32-3p
- hsa-miR-744-3p
- hsa-miR-130a-3p
- hsa-miR-296-3p
- hsa-miR-548d-3p
- hsa-miR-194-3p
- hsa-miR-217-5p
- hsa-miR-888-3p
- hsa-miR-509-3-5p
- hsa-miR-367-3p
- hsa-miR-221-3p
- hsa-miR-378e
- hsa-miR-656-3p
- hsa-miR-19b-1-5p
- hsa-miR-4306
- hsa-miR-577
- hsa-miR-548o-3p
- hsa-miR-1179
- hsa-miR-378a-3p
- hsa-miR-216a-3p
- hsa-miR-365a-3p
- hsa-miR-636
- hsa-miR-4276
- hsa-miR-369-3p
- hsa-miR-370-3p
- hsa-miR-205-3p
- hsa-miR-6893-3p
- hsa-miR-185-3p
- hsa-miR-1323
- hsa-miR-1256
- hsa-miR-3136-5p
- hsa-miR-4289
- hsa-miR-422a
- hsa-miR-371a-3p
- hsa-miR-378c
- hsa-miR-374b-3p
- hsa-miR-2053
- hsa-miR-1272
- hsa-miR-432-3p
- hsa-miR-378b
- hsa-miR-378d
- hsa-miR-3190-5p
- hsa-miR-4310
- hsa-miR-224-3p
- hsa-miR-509-3p
- hsa-miR-140-3p
- hsa-miR-141-3p
- hsa-miR-3120-3p
- hsa-miR-30a-3p
- hsa-miR-340-3p
- hsa-miR-664a-3p
- hsa-miR-1269a
- hsa-miR-30e-3p
- hsa-miR-378h
- hsa-miR-527
- hsa-miR-373-3p
- hsa-miR-138-2-3p
- hsa-miR-655-3p
- hsa-miR-1243
- hsa-miR-378i
- hsa-miR-2276-3p
- hsa-miR-582-3p
- hsa-miR-33a-3p
- hsa-miR-570-3p
- hsa-miR-873-5p
- hsa-miR-19a-3p
- hsa-miR-30d-3p
- hsa-miR-532-3p
- hsa-miR-378f
